# PMC9710780-pone.0278155.s001.xlsx-Up-reg DEG-Mic

Organism: Homo sapiens
Source: Enrichr library Rummagene signatures
Set type: gene sets mined from supplementary tables of open-access papers
Resource: https://rummagene.com/

Labelled up (125):
BASP1, RBM47, LAPTM5, ATF6, PCNX1, USP34, CHD1, CHCHD3, RUFY3, ELL2, DOCK11, FYB1, ATR, RFX3, TRPM2, UBE2D2, FOXP1, ERC2, ST8SIA4, STAT3, PRKCE, BMP2K, BIRC6, RNF149, PIK3AP1,
C1QA, CTSB, UGCG, ZNF292, CUX1, LAT2, ZSWIM6, P4HA1, RALGPS2, ABHD3, VSIG4, RAB31, SRGAP1, VTI1A, TCF4, SAT1, C1QB, FTH1, NPL, DPYD, PYHIN1, ETV6, RB1, PIAS1, SIK3,
RAD51B, BABAM2, TRPS1, REL, FAM13A, SPIDR, HCLS1, FRMD4B, MNDA, FNDC3A, CERS6, SCIN, TXNIP, SSH2, TAF1D, ZFAND3, TTC7A, ETS2, CMKLR1, GPR155, RUNX1, GNA13, ELF2, SDCBP, NASP,
ARHGAP26, MBP, FGD4, SIPA1L1, SLA, MAP3K8, FCGR2A, TMSB4X, UBXN2B, LPP, RNF144B, TYMP, KIF16B, CYTH1, RBM6, PRRC2C, KCNMA1, RASSF4, NFIA, SMCHD1, JAK3, HIF1A, B2M, UBASH3B, PTPRC,
DDX5, MYO9B, GOLGA4, CD74, RBPJ, UST, DENND3, CD14, TBC1D2B, SUCLG2, LARP4B, EPB41L3, USP15, ARHGAP6, DISC1, TBC1D14, VMP1, C1QC, ASCC3, PTPN2, ZC3HAV1, PLSCR1, RAB7A, EPSTI1, DENND1A

Study: PMC9710780
